Organism: Drosophila melanogaster
Source: TargetScan Fly 7.2
Method: predicted from conserved seed matches in 3' UTRs; 8mer sites are usually the strongest, then 7mer-m8 and 7mer-A1

Predicted targets whose best site is 7mer-a1 (80):
Amun, ATPsyndelta, aus, beat-IIIc, bol, Calx, CG10353, CG12502, CG13293, CG2120, CG30158, CG3408, CG42541, CG4297, CG43658, CG43759, CG4511, CG4629, CG6420, CG8100, CG8188, CG8405, CG9876, Dab, Delta,
Dg, dlg1, dlp, dsh, EcR, Fife, Fili, Fim, fmt, Frq1, Fsn, Hipk, hkb, jeb, jim, jub, Kdm4B, kibra, l(3)neo38, lva, mei-P26, MEP-1, mub, Myt1, nAChRalpha1,
nAChRalpha3, NaCP60E, NetA, Nmdar2, nmo, nw, Pax, Plc21C, pod1, Pp2B-14D, pr, pros, Psc, Rbcn-3A, Rbcn-3B, Rbp6, Rdl, RhoGAP18B, Rim, salr, sff, sli, SRPK, tamo, Tsp42En,
twz, Usf, Usp1, wech, zip

Predicted targets whose best site is 7mer-m8 (42):
- 2mit (2mit)
- beat-IIIb (beaten path IIIb)
- BomBc3 (Bomanin Bicipital 3)
- CARPB (Carbonic anhydrase-related protein B)
- CG11000 (uncharacterized protein)
- CG11406 (uncharacterized protein)
- CG12017 (uncharacterized protein)
- CG14071 (uncharacterized protein)
- CG30391 (uncharacterized protein)
- CG32333 (uncharacterized protein)
- CG3457 (uncharacterized protein)
- CG3919 (uncharacterized protein)
- CG42613 (uncharacterized protein)
- CG42806 (uncharacterized protein)
- CG45263 (uncharacterized protein)
- CG46321 (uncharacterized protein)
- CG7778 (uncharacterized protein)
- CG9426 (uncharacterized protein)
- Cyp313b1 (Cytochrome P450 313b1)
- Dop1R1 (Dopamine 1-like receptor 1)
- Dph5 (Diphthamide methyltransferase)
- dpr9 (defective proboscis extension response 9)
- Gas8 (Growth arrest specific protein 8)
- hbt (headbutt)
- List (Lithium-inducible SLC6 transporter)
- Lsd-2 (Lipid storage droplet-2)
- mab-21 (mab-21)
- MnM (myomesin and myosin binding protein)
- Mp20 (Muscle protein 20)
- Octbeta3R (Octopamine beta3 receptor)
- PlexA (Plexin A)
- plum (plum)
- PolI (DNA polymerase iota)
- Ppcs (Phosphopantothenoylcysteine synthetase)
- Rbp9 (RNA-binding protein 9)
- side (sidestep)
- sNPF-R (short neuropeptide F receptor)
- Syp (Syncrip)
- Tgi (Tondu-domain-containing Growth Inhibitor)
- Ubx (Ultrabithorax)
- unk (unkempt)
- Unr (Upstream of N-ras)

Predicted targets whose best site is 8mer (36):
Adsl, Aef1, BTBD9, CG1273, CG12912, CG14253, CG15923, CG2113, CG3277, CG46313, CG4766, CG6425, CG7443, CG9008, Corp, croc, crq, Dh44-R2, Eip93F, ex, exd, fng, Frl, fz, fz2,
hth, kn, Nf-YC, NK7.1, otp, Pex11c, Ptip, Socs16D, sqz, tio, Vta1

microRNA family: miR-iab-4-5p
